# FYPO:0010044

Organism: Schizosaccharomyces pombe
Source: PomBase single-locus phenotype annotations

Genes whose perturbation gives this phenotype (1):
- ole1 (acyl-coA desaturase): ole1+ (wild_type, Knockdown, cell growth assay) PMID:40424131

Identifier: FYPO:0010044
